myosin II complex
Xenopus tropicalis, Gene Ontology annotations

A myosin complex containing two class II myosin heavy chains, two myosin essential light chains and two myosin regulatory light chains. Also known as classical myosin or conventional myosin, the myosin II class includes the major muscle myosin of vertebrate and invertebrate muscle, and is characterized by alpha-helical coiled coil tails that self assemble to form a variety of filament structures.

Identifier: GO:0016460
Parent terms: is a myosin complex
Aspect: cellular component
Evidence codes: IBA biological aspect of ancestor; IEA electronic annotation

Genes annotated directly (2):
- LOC100493774 (myosin-10): part of, IEA; IBA
- myh11 (myosin heavy chain 11): part of, IEA; IBA

Genes annotated directly: part of, IBA (29):
- myh3 (myosin, heavy chain 3, skeletal muscle, embryonic)
- myl3 (myosin light chain 3)
- myh15 (myosin heavy chain 15)
- LOC100495690 (myosin-16)
- tnnc1 (troponin C1, slow skeletal and cardiac type)
- myh13 (myosin, heavy chain 13, skeletal muscle)
- LOC100493121 (myosin-4)
- LOC101730386 (myosin-4-like)
- myh8 (myosin, heavy chain 8, skeletal muscle, perinatal)
- LOC100495638
- LOC100495968 (myosin-4)
- myh4 (myosin, heavy chain 4, skeletal muscle)
- calml4 (calmodulin like 4)
- myl9 (myosin light chain 9)
- tnnc2 (troponin C2, fast skeletal type)
- LOC100495802 (myosin-4-like)
- myo18b (myosin 18b)
- LOC100495212 (myosin-4-like)
- myh7b (myosin, heavy chain 7B, cardiac muscle, beta)
- LOC100485637 (myosin-7)
- myl6 (myosin light chain 6)
- calm1 (calmodulin 1 (phosphorylase kinase, delta))
- LOC100495065 (myosin-3)
- myl12b (myosin light chain 12B)
- myl1 (myosin light chain 1)
- myl4 (myosin light chain 4)
- myh2 (myosin, heavy chain 2, skeletal muscle, adult)
- myh9 (myosin heavy chain 9)
- myh7
